# Sosuga virus phosphoprotein

Organism: Homo sapiens
Source: Enrichr library Virus-Host PPI P-HIPSTer 2020
Set type: human proteins that interact, or are predicted to interact, with a virus or viral protein
Resource: http://phipster.org/

Genes (105):
FGB TRBV12-3 PEX5 PLS3 SCN2B UBC SPTA1 ANXA6 BRCA1 DST YWHAZ H2AC11 STAT5A TAP2 YWHAG UBD ICOS GRAPL EGFR H2BW1 EZR TRIB3 MPZL3 HSPA8 MTSS2
H2AC14 MPZL1 CALM1 H2AC20 YWHAQ PIK3R3 DMD H2BC21 IFIT1B SCN3B APLP1 DUSP5 HSPA5 APP PRPF6 PDCD1 SUMO2 H2AX VCAM1 VPREB3 INSRR H4C1 MACF1 ERBB3 BAG3
MXD3 NPHP3 H2AC7 SRC H2BC3 FN1 H2AC12 CTNNB1 VSTM4 RAD23B VARS1 SRMS STIP1 CD8B SPTBN5 MACROH2A1 CDK2 ULK3 PLEKHH3 RPS6KC1 H2AC4 MSN SIGLEC15 ESR1 H2AZ2
ERBB4 RPS6KL1 CDC23 VSTM2B STAT3 MXRA8 JAML ABL1 NCAN YWHAE STAT1 SIN3A ERBB2 SH3YL1 SFN GRB2 GSK3B GRIN1 YWHAH PLCB4 ATM PXN CSNK2A1 H2AC18 YWHAB
SGTA PILRB NPM1 EP300 MACROH2A2
